mitotic spindle assembly
Sus scrofa, Gene Ontology annotations

Mitotic bipolar spindle assembly begins with spindle microtubule nucleation from the separated spindle pole body, includes spindle elongation during prometaphase, and is complete when all kinetochores are stably attached the spindle, and the spindle assembly checkpoint is satisfied.

Identifier: GO:0090307
Synonyms: spindle assembly involved in mitosis
Parent terms: is a mitotic spindle organization; is a spindle assembly; part of mitotic sister chromatid segregation
Child terms with annotated genes: mitotic spindle midzone assembly (6)
Aspect: biological process
Evidence codes: IBA biological aspect of ancestor; IEA electronic annotation; ISS sequence or structural similarity

Genes annotated directly (2):
- RHOA (ras homolog family member A): involved in, ISS; IEA
- SPICE1 (spindle and centriole associated protein 1): involved in, IEA; IBA

Genes annotated directly: involved in, IBA; IEA (7):
ABRAXAS2, CEP192, KIF11, KIFC1, MAP9, TPX2, WRAP73

Genes annotated directly: involved in, IEA (15):
- RANGRF (RAN guanine nucleotide release factor)
- UHRF1 (ubiquitin like with PHD and ring finger domains 1)
- ARHGEF10 (Rho guanine nucleotide exchange factor 10)
- KIF3B (kinesin family member 3B)
- MISP (mitotic spindle positioning)
- BCCIP (BRCA2 and CDKN1A interacting protein)
- STAG1 (STAG1 cohesin complex component)
- SMC1A (structural maintenance of chromosomes 1A)
- SMC3 (structural maintenance of chromosomes 3)
- CCDC66 (coiled-coil domain containing 66)
- CCDC61 (coiled-coil domain containing 61)
- KPNB1 (karyopherin subunit beta 1)
- PRICKLE1 (prickle planar cell polarity protein 1)
- RAB11A (RAB11A, member RAS oncogene family)
- CHEK2 (checkpoint kinase 2)

Genes annotated directly: involved in, IBA (4):
ABRAXAS1, CLASP1, MZT1, ZNF207

Further genes annotated to more specific terms (6):
- PRC1 (protein regulator of cytokinesis 1)
- MAP10 (microtubule associated protein 10)
- AURKB (aurora kinase B)
- RACGAP1 (Rac GTPase activating protein 1)
- KIF4A (kinesin family member 4A)
- KIF23 (kinesin family member 23)
